Ascl1 (achaete-scute family bHLH transcription factor 1)
Mus musculus, DoRothEA

Confidence scale: A (highest, curated) to E (lowest, predicted from motifs or co-expression)

Confidence C, negative mode of regulation (1):
Pcsk6

Confidence C, positive mode of regulation (54):
- Ptprt (protein tyrosine phosphatase receptor type T)
- Zdhhc14 (zinc finger, DHHC domain containing 14)
- Runx1 (runt related transcription factor 1)
- Fam13a (family with sequence similarity 13, member A)
- Ank1 (ankyrin 1, erythroid)
- Pgs1 (phosphatidylglycerophosphate synthase 1)
- Tcf20 (transcription factor 20)
- Adcy5 (adenylate cyclase 5)
- Tiam1 (T cell lymphoma invasion and metastasis 1)
- Ark2c (arkadia (RNF111) C-terminal like ring finger ubiquitin ligase 2C)
- Dlgap4 (DLG associated protein 4)
- Tmem163 (transmembrane protein 163)
- Vav2 (vav guanine nucleotide exchange factor 2)
- Ccdc88c (coiled-coil domain containing 88C)
- Cplx2 (complexin 2)
- Rbfox3 (RNA binding protein, fox-1 homolog (C. elegans) 3)
- Arhgef10l (Rho guanine nucleotide exchange factor 10-like)
- Pla2g6 (phospholipase A2, group VI)
- Iqsec1 (IQ motif and Sec7 domain 1)
- Lfng (LFNG O-fucosylpeptide 3-beta-N-acetylglucosaminyltransferase)
- Ccny (cyclin Y)
- Niban2 (niban apoptosis regulator 2)
- Chrnb4 (cholinergic receptor, nicotinic, beta polypeptide 4)
- Zfp957 (zinc finger protein 957)
- Mprip (myosin phosphatase Rho interacting protein)
- Wscd1 (WSC domain containing 1)
- Golm1 (golgi membrane protein 1)
- Spock1 (sparc/osteonectin, cwcv and kazal-like domains proteoglycan 1)
- Lgr6 (leucine-rich repeat-containing G protein-coupled receptor 6)
- Fhl2 (four and a half LIM domains 2)
- Agbl4 (ATP/GTP binding protein-like 4)
- Farp1 (FERM, ARH/RhoGEF and pleckstrin domain protein 1)
- Smpd3 (sphingomyelin phosphodiesterase 3, neutral)
- Adgrg1 (adhesion G protein-coupled receptor G1)
- Atp11a (ATPase, class VI, type 11A)
- Tnr (tenascin R)
- Trio (triple functional domain (PTPRF interacting))
- Nol4l (nucleolar protein 4-like)
- Myo7a (myosin VIIA)
- Ccdc88b (coiled-coil domain containing 88B)
- Hpcal1 (hippocalcin-like 1)
- Ncor2 (nuclear receptor co-repressor 2)
- Pkp1 (plakophilin 1)
- Ccdc57 (coiled-coil domain containing 57)
- St18 (suppression of tumorigenicity 18)
- Trp73 (transformation related protein 73)
- Tle5 (TLE family member 5, transcriptional modulator)
- Bahcc1 (BAH domain and coiled-coil containing 1)
- Kalrn (kalirin, RhoGEF kinase)
- Plxna2 (plexin A2)
- Tacc2 (transforming, acidic coiled-coil containing protein 2)
- Tmem132d (transmembrane protein 132D)
- Ptprd (protein tyrosine phosphatase receptor type D)
- Ppm1h (protein phosphatase 1H (PP2C domain containing))
